Cell type: Endothelial cell, Undefined
Species: Homo sapiens
Database: CellMarker 2.0
Cell Ontology: CL:0000115
Papers: A human endothelial cell-restricted, externally disposed plasmalemmal protein enriched in intercellular junctions. The Journal of experimental medicine 1989 (PMID 2666561) | Human endomucin is an endothelial marker. Biochemical and biophysical research communications 2001 (PMID 11594763) | [An effective method of isolation and primary culture of human umbilical arterial endothelial cells]. Xi bao yu fen zi mian yi xue za zhi = Chinese journal of cellular and molecular 2014 (PMID 25001945) | Cell surface profiling using high-throughput flow cytometry: a platform for biomarker discovery and analysis of cellular heterogeneity. PloS one 2014 (PMID 25170899) | Single-cell RNA-seq reveals novel regulators of human embryonic stem cell differentiation to definitive endoderm. Genome biology 2016 (PMID 27534536) | A cellular census of human lungs identifies novel cell states in health and in asthma. Nature medicine 2019 (PMID 31209336) | Endothelial Cell Development and Its Application to Regenerative Medicine. Circulation research 2019 (PMID 31518171) | Multipotent RAG4+ progenitors emerge directly from haemogenic endothelium in human pluripotent stem cell-derived haematopoietic organoids. Nature cell biology 2020 (PMID 31907413)
Tissue: Undefined
Condition: normal

Marker genes (50):
- ANXA3 (annexin A3): experiment (PMID 32483223)
- APLN (apelin): company (PMID )
- BCAR1 (BCAR1 scaffold protein, Cas family member): experiment (PMID 32483223)
- CAV1 (caveolin 1): experiment (PMID 31907413)
- CD209 (CD209 molecule): experiment (PMID 25170899)
- CD34 (CD34 molecule): company (PMID ); experiment (PMID 31907413); single-cell sequencing (PMID 27534536)
- CD93 (CD93 molecule): experiment (PMID 32483223)
- CDH5 (cadherin 5): experiment (PMID 34715018)
- CX3CL1 (C-X3-C motif chemokine ligand 1): review (PMID 31518171)
- EDN1 (endothelin 1): experiment (PMID 32483223)
- EGFL7 (EGF like domain multiple 7): experiment (PMID 32483223)
- Endomucin: experiment (PMID 11594763)
- ENG (endoglin): company (PMID )
- ENO4 (enolase 4): company (PMID )
- ERG (ETS transcription factor ERG): experiment (PMID 32483223)
- ETS1 (ETS proto-oncogene 1, transcription factor): experiment (PMID 32483223)
- ETV2 (ETS variant transcription factor 2): experiment (PMID 32483223)
- FLI1 (Fli-1 proto-oncogene, ETS transcription factor): experiment (PMID 32483223)
- FOXC2 (forkhead box C2): experiment (PMID 32483223)
- FOXP1 (forkhead box P1): experiment (PMID 32483223)
- GATA2 (GATA binding protein 2): experiment (PMID 32483223)
- HIF1A (hypoxia inducible factor 1 subunit alpha): experiment (PMID 32483223)
- HYAL2 (hyaluronidase 2): review (PMID 32883324)
- ICAM1 (intercellular adhesion molecule 1): reported as CD54; company (PMID )
- ITGB3 (integrin subunit beta 3): reported as CD61; company (PMID ); experiment (PMID 32483223)
- KDR (kinase insert domain receptor): reported as CD309; company (PMID ); experiment (PMID 32483223); review (PMID 31518171)
- LYVE1 (lymphatic vessel endothelial hyaluronan receptor 1): review (PMID 32883324)
- MCAM (melanoma cell adhesion molecule): reported as CD146; company (PMID )
- NECTIN2 (nectin cell adhesion molecule 2): reported as PVRL2; experiment (PMID 32483223)
- NFATC1 (nuclear factor of activated T cells 1): experiment (PMID 32483223)
- NOS3 (nitric oxide synthase 3): reported as eNOS; experiment (PMID 32483223); review (PMID 33060583)
- NRP1 (neuropilin 1): experiment (PMID 32483223)
- PDGFRA (platelet derived growth factor receptor alpha): review (PMID 31518171)
- PECAM1 (platelet and endothelial cell adhesion molecule 1): reported as CD31; company (PMID ); experiment (PMID 25001945, 2666561, 31209336, 32483223); single-cell sequencing (PMID 27534536)
- PLCG1 (phospholipase C gamma 1): experiment (PMID 32483223)
- PLVAP (plasmalemma vesicle associated protein): experiment (PMID 33321106)
- Podoplanin: company (PMID )
- PTPRC (protein tyrosine phosphatase receptor type C): reported as CD45; experiment (PMID 34247649)
- S1PR1 (sphingosine-1-phosphate receptor 1): experiment (PMID 32483223)
- SELE (selectin E): reported as CD62E; company (PMID )
- TAL1 (TAL bHLH transcription factor 1, erythroid differentiation factor): experiment (PMID 32483223)
- TEK (TEK receptor tyrosine kinase): experiment (PMID 32483223)
- THBD (thrombomodulin): reported as CD141; company (PMID )
- THY1 (Thy-1 cell surface antigen): reported as CD90; experiment (PMID 31907413)
- VCAM1 (vascular cell adhesion molecule 1): reported as CD106; company (PMID )
- VECAD: experiment (PMID 31907413)
- VEGF R1: company (PMID )
- VEGF R2: company (PMID )
- VEGF R3: company (PMID )
- VWF (von Willebrand factor): experiment (PMID 31209336)
